Set: granulocyte differentiation
Species: Danio rerio
Database: FishEnrichr library Phenotype GeneRIF Predicted zscore
Set type: genes predicted for the term from their co-expression with genes already linked to it

Genes (61):
- ahr2 (aryl hydrocarbon receptor 2)
- ak2 (adenylate kinase 2)
- aldh8a1 (aldehyde dehydrogenase 8 family, member A1)
- anxa4 (annexin A4)
- apol1 (apolipoprotein L1)
- arl6ip1 (ARL6 interacting reticulophagy regulator 1)
- btr22 (bloodthirsty-related gene family, member 22)
- cap1 (cyclase associated actin cytoskeleton regulatory protein 1)
- capzb (capping actin protein of muscle Z-line subunit beta)
- caspa (caspase a)
- cd164 (CD164 molecule, sialomucin)
- cebp1 (CCAAT/enhancer binding protein (C/EBP) 1)
- cebpa (CCAAT enhancer binding protein alpha)
- cfl1l (cofilin 1 (non-muscle), like)
- churc1 (churchill domain containing 1)
- cnn2 (calponin 2)
- cnp (2',3'-cyclic nucleotide 3' phosphodiesterase)
- cxcr4b (C-X-C motif chemokine receptor 4b)
- dhrs9 (dehydrogenase/reductase 9)
- entpd1 (ectonucleoside triphosphate diphosphohydrolase 1)
- erg (ETS transcription factor ERG)
- fli1rs (Fli-1 proto-oncogene, ETS transcription factor-related sequence)
- gadd45aa (growth arrest and DNA damage inducible alpha a)
- gpr183a (G protein-coupled receptor 183a)
- gpr84 (G protein-coupled receptor 84)
- iars1 (isoleucyl-tRNA synthetase 1)
- id3 (inhibitor of DNA binding 3)
- ifi30a (IFI30 lysosomal thiol reductase a)
- kita (KIT proto-oncogene, receptor tyrosine kinase a)
- klf2b (KLF transcription factor 2b)
- mmp25b (matrix metallopeptidase 25b)
- mpx (myeloid-specific peroxidase)
- msna (moesin a)
- mvp (major vault protein)
- myb (MYB proto-oncogene, transcription factor)
- naca (nascent polypeptide associated complex subunit alpha)
- nherf1a (NHERF family PDZ scaffold protein 1a)
- nme2b.1 (NME/NM23 nucleoside diphosphate kinase 2b, tandem duplicate 1)
- notch2 (notch receptor 2)
- npsn (nephrosin)
- pak2a (p21 protein (Cdc42/Rac)-activated kinase 2a)
- pitpnaa (phosphatidylinositol transfer protein, alpha a)
- ponzr1 (plac8 onzin related protein 1)
- rab1ab (RAB1A, member RAS oncogene family b)
- rac2 (Rac family small GTPase 2)
- rpl22 (ribosomal protein L22)
- rpl22l1 (ribosomal protein L22-like 1)
- rpl3 (ribosomal protein L3)
- rpl36 (ribosomal protein L36)
- rpl5a (ribosomal protein L5a)
- rps19 (ribosomal protein S19)
- runx1 (RUNX family transcription factor 1)
- runx3 (RUNX family transcription factor 3)
- scinlb (scinderin like b)
- selp (selectin P)
- snx5 (sorting nexin 5)
- spi1b (Spi-1 proto-oncogene b)
- tmsb4x (thymosin beta 4 X-linked)
- tnfrsf1a (tumor necrosis factor receptor superfamily, member 1a)
- vdac2 (voltage-dependent anion channel 2)
- wasb (WASP actin nucleation promoting factor b)
